# OTU

Organism: Homo sapiens
Source: Enrichr library Pfam InterPro Domains
Set type: genes whose proteins contain a domain or belong to a family
Resource: ftp://ftp.ebi.ac.uk/pub/databases/interpro/

Genes (12):
- IPR003323
- OTUD3 (OTU deubiquitinase 3)
- OTUD4 (OTU deubiquitinase 4)
- OTUD5 (OTU deubiquitinase 5)
- OTUD6A (OTU deubiquitinase 6A)
- OTUD6B (OTU deubiquitinase 6B)
- OTUD7A (OTU deubiquitinase 7A)
- OTUD7B (OTU deubiquitinase 7B)
- TNFAIP3 (TNF alpha induced protein 3)
- VCPIP1 (valosin containing protein interacting protein 1)
- YOD1 (YOD1 deubiquitinase)
- ZRANB1 (zinc finger RANBP2-type containing 1)
